postaxial acrofacial dysostosis
Homo sapiens, GenCC gene-disease validity submissions

Identifier: MONDO:0009903

Genes (1):
- DHODH (dihydroorotate dehydrogenase (quinone)): strong (autosomal recessive, Labcorp Genetics (formerly Invitae)) PMID:19190124 PMID:19915526; supportive (autosomal recessive, Orphanet) PMID:19915526; definitive (autosomal recessive, G2P) PMID:19915526; strong (autosomal recessive, PanelApp Australia) PMID:19915526 PMID:20220176; 1 more
